GO term: mitochondrial RNA 3'-end processing
Species: Mus musculus
Database: Gene Ontology annotations
Description: Any process involved in forming the mature 3' end of an RNA molecule transcribed from a mitochondrial genome; occurs in the mitochondrion.
Identifier: GO:0000965
Parent terms: is a mitochondrial RNA processing; is a RNA 3'-end processing
Child terms with annotated genes: mitochondrial mRNA 3'-end processing (2); mitochondrial tRNA 3'-end processing (4)
Aspect: biological process
Evidence codes: IBA biological aspect of ancestor; IEA electronic annotation; ISO sequence orthology; ISS sequence or structural similarity

Genes annotated directly (3):
- Pnpt1 (polyribonucleotide nucleotidyltransferase 1): involved in, ISS; IBA; IEA; ISO
- Mtpap (mitochondrial poly(A) polymerase): involved in, ISS; IEA; ISO
- Supv3l1 (suppressor of var1, 3-like 1 (S. cerevisiae)): involved in, ISS; IBA; IEA; ISO

Further genes annotated to more specific terms (6):
Angel1 Angel2 Elac2 Hsd17b10 Trmt10c Trnt1
